Organism: Mus musculus
Source: Enrichr library MGI Mammalian Phenotype Level 4 2024
Set type: genes associated with a phenotype
Resource: http://www.informatics.jax.org/

Genes (16):
- Apoe (apolipoprotein E)
- App (amyloid beta precursor protein)
- Cav1 (caveolin 1, caveolae protein)
- Cfh (complement component factor h)
- Csf1 (colony stimulating factor 1 (macrophage))
- Flot1 (flotillin 1)
- Ide (insulin degrading enzyme)
- Ldlr (low density lipoprotein receptor)
- Psap (prosaposin)
- Nr1h2 (nuclear receptor subfamily 1, group H, member 2)
- Pin1 (peptidyl-prolyl cis/trans isomerase, NIMA-interacting 1)
- Pitrm1 (pitrilysin metallepetidase 1)
- Sorcs1 (sortilin-related VPS10 domain containing receptor 1)
- Sorl1 (sortilin-related receptor, LDLR class A repeats-containing)
- Trib2 (tribbles pseudokinase 2)
- Zbtb20 (zinc finger and BTB domain containing 20)

Set: Amyloid Beta Deposits MP:0003329
